Relations of Homo sapiens IGFBPL1 in curated interaction databases, through Pathway Commons

IGFBPL1 interacts with CUL3 (BioGRID) [PMID 35563538]; SNX1 (BioGRID) [PMID 33961781]; SNX2 (BioGRID) [PMID 33961781]; SNX5 (BioGRID) [PMID 33961781]; SNX6 (BioGRID) [PMID 33961781].